# Ankylosis

Organism: Homo sapiens
Source: Human Phenotype Ontology gene annotations

A reduction of joint mobility resulting from changes involving the articular surfaces.

Genes with this phenotype in their diseases (11):
- ABCC6 (ATP binding cassette subfamily C member 6): arterial calcification, generalized, of infancy, 1 (OMIM:208000)
- ADGRG6 (adhesion G protein-coupled receptor G6): lethal congenital contracture syndrome 9 (OMIM:616503, 1/4)
- ANKH (ANKH inorganic pyrophosphate transport regulator): Familial calcium pyrophosphate deposition (ORPHA:1416, occasional)
- ENPP1 (ectonucleotide pyrophosphatase/phosphodiesterase 1): arterial calcification, generalized, of infancy, 1 (OMIM:208000)
- GNAI3 (G protein subunit alpha i3): auriculocondylar syndrome 1 (OMIM:602483)
- GNAS (GNAS complex locus): progressive osseous heteroplasia (OMIM:166350)
- MBTPS2 (membrane bound transcription factor peptidase, site 2): Mutilating palmoplantar keratoderma with periorificial keratotic plaques (ORPHA:659, very frequent)
- PERP (p53 apoptosis effector related to PMP22): Mutilating palmoplantar keratoderma with periorificial keratotic plaques (ORPHA:659, very frequent)
- TNFRSF11B (TNF receptor superfamily member 11b): juvenile Paget disease (OMIM:239000); Familial calcium pyrophosphate deposition (ORPHA:1416, occasional)
- TRPV3 (transient receptor potential cation channel subfamily V member 3): Mutilating palmoplantar keratoderma with periorificial keratotic plaques (ORPHA:659, very frequent)
- ZMPSTE24 (zinc metallopeptidase STE24): restrictive dermopathy 1 (OMIM:275210, 7/7)

Further genes annotated to more specific terms (9):
FGFR1, FGFR2, GDF5, MMP2, MUSK, NOG, POR, PTDSS1, WNT7A

Identifier: HP:0031013
Parent terms: is a Limitation of joint mobility
Child terms with annotated genes: Elbow ankylosis (8); Ankylosis of feet small joints (1)
